# anterior-posterior

Organism: Caenorhabditis elegans
Source: WormEnrichr library Anatomy AutoRIF Predicted zscore
Set type: genes predicted for the term from their co-expression with genes already linked to it

Genes (200):
aat-3, afd-1, ajm-1, alg-1, alg-2, arrd-4, atf-2, atf-6, baz-2, bed-2, bet-1, bet-2, C05D9.7, C05E11.3, C06B8.7, C16H3.3, C52B9.8, cam-1, cbp-1, cdc-25.2, cdh-3, cdh-4, cdh-9, ced-11, ceh-20,
ceh-27, ceh-58, ceh-6, cfz-2, chd-3, chd-7, chts-1, clec-78, cls-3, cnt-2, coh-1, col-121, crb-1, csk-1, D2005.6, daf-1, daf-19, ddr-1, ddr-2, dex-1, dgn-1, din-1, dip-2, dlg-1, dpy-17,
dpy-21, dpy-22, dpy-27, dys-1, ebax-1, efn-4, egl-27, egl-30, egl-46, elks-1, eya-1, F07C6.4, F14B4.1, F20C5.6, F31A3.5, F33E2.5, F46H5.4, F47G4.4, F52G3.1, F53B3.5, flcn-1, fmi-1, gei-4, gei-8, gex-2,
gogo-1, grdn-1, hbl-1, hlb-1, hmp-1, hmr-1, hrpr-1, hst-3.2, ifa-3, igcm-3, inx-3, jac-1, jmjd-3.1, K01A2.3, K09F5.6, K10C3.4, kal-1, lam-3, lat-1, ldb-1, let-19, let-418, let-526, lgl-1, lin-17,
lin-59, lin-66, lit-1, lrch-1, lron-11, mab-20, madd-2, magi-1, mbk-2, mec-8, mel-11, mig-10, mig-15, mig-38, miz-1, mtm-3, myrf-2, nab-1, ncam-1, ncx-3, nlr-1, nsy-1, osg-1, pbrm-1, pha-4,
pis-1, pkn-1, plx-1, plx-2, pop-1, pqn-15, pqn-41, pqn-65, pqn-80, pqn-87, ptp-3, ptr-25, ptrn-1, R03H10.2, R04E5.8, R09E10.5, rga-2, rga-9, rho-1, rig-1, sam-10, sax-3, scd-1, sdn-1, set-16,
set-19, set-26, shn-1, skr-21, sma-1, sma-9, sor-1, spat-3, spc-1, src-1, ssl-1, sup-26, sup-37, swsn-4, syd-2, syd-9, syg-1, syg-2, T04F8.9, T09B4.5, T26C12.3, tam-1, ten-1, toca-1, tol-1,
tres-1, tsp-17, ttx-1, ttyh-1, unc-33, unc-34, unc-40, unc-44, unc-5, unc-70, unc-84, vab-1, vab-15, vab-3, W03G11.4, wnk-1, Y39G10AR.11, Y49A10A.2, Y64G10A.7, Y75B8A.6, zag-1, zfp-1, ZK287.1, zoo-1, ztf-6
